Organism: Xenopus tropicalis
Source: Gene Ontology annotations
Aspect: molecular function
Evidence codes: IBA biological aspect of ancestor; IEA electronic annotation; ISS sequence or structural similarity

Genes annotated directly (3):
- tcerg1 (transcription elongation regulator 1): enables, IEA; IBA
- pabpn1 (poly(A) binding protein, nuclear 1): enables, ISS
- tcerg1l (transcription elongation regulator 1 like): enables, IEA; IBA

Further genes annotated to more specific terms (24):
rtf1, ctr9, scaf4, rprd1b, znf326, wac, leo1, uvssa, pcf11, maf1, elof1, pcif1, scaf1, paf1, rpap2, rprd1a, rprd2, spty2d1, rrn3, gtf2f1, llph, supt4h1, gtf2e2, cdc73

GO term: RNA polymerase binding
Binding to an RNA polymerase molecule or complex.
Identifier: GO:0070063
Parent terms: is a enzyme binding
Child terms with annotated genes: RNA polymerase core enzyme binding (24)
